Organism: Macaca mulatta
Source: Gene Ontology annotations
Aspect: biological process
Evidence codes: IEA electronic annotation

Genes annotated directly (1):
- DHX9 (DExH-box helicase 9): involved in, IEA

GO term: DNA-templated viral transcription
A transcription process that uses a viral DNA as a template.
Identifier: GO:0039695
Parent terms: is a viral transcription
